# Aryl hydrocarbon receptor signalling

Organism: Rattus norvegicus
Source: Reactome, Enrichment Map gene sets
Note: members projected from human orthologs

Genes (7):
- Arnt2 (aryl hydrocarbon receptor nuclear translocator 2)
- Aip (AHR interacting HSP90 co-chaperone)
- Ahrr (aryl-hydrocarbon receptor repressor)
- Ahr (aryl hydrocarbon receptor)
- Arnt (aryl hydrocarbon receptor nuclear translocator)
- Ptges3 (prostaglandin E synthase 3)
- Hsp90ab1 (heat shock protein 90 alpha family class B member 1)

Identifier: 10186829
